Organism: Caenorhabditis elegans
Source: Gene Ontology annotations
Aspect: cellular component
Further genes annotated only to more specific terms: 458
Evidence codes: IEA electronic annotation

Genes annotated directly (1):
- elc-1 (Elongin-C): part of, IEA

GO term: intracellular protein-containing complex
A protein-containing complex located intracellularly.
Identifier: GO:0140535
Parent terms: is a protein-containing complex
Child terms with annotated genes: ubiquitin ligase complex (122); proteasome complex (39); cytosolic tRNA wobble base thiouridylase complex (1); proteasome core complex (14); cAMP-dependent protein kinase complex (3); CAAX-protein geranylgeranyltransferase complex (1); calcineurin complex (3); protein kinase CK2 complex (2); aminoacyl-tRNA synthetase multienzyme complex (6); proteasome core complex, alpha-subunit complex (7); TRAPP complex (12); CCR4-NOT complex (9); CCR4-NOT core complex (8); beta-catenin destruction complex (2); RNA polymerase complex (83); glutamyl-tRNA(Gln) amidotransferase complex (3); BLOC complex (8); protein acetyltransferase complex (46); ubiquitin conjugating enzyme complex (4); mannosyltransferase complex (3); nucleotide-activated protein kinase complex (9); guanyl-nucleotide exchange factor complex (15); ribonuclease H2 complex (3); elongator holoenzyme complex (4); RNA cap binding complex (16); aryl hydrocarbon receptor complex (2); TOR complex (5); DNA polymerase complex (16); nonhomologous end joining complex (1); tRNA-splicing ligase complex (4); centralspindlin complex (2); cytosolic [4Fe-4S] assembly targeting complex (4); ciliary transition fiber (1); BORC complex (7); protein folding chaperone complex (17); endonuclease complex (23)
